PIF1 (Saccharomyces cerevisiae): relations recorded in curated interaction databases

PIF1 interacts with CCR4 (BioGRID) [PMID 29158339]; CCT3 (BioGRID) [PMID 18511909]; DSN1 (BioGRID) [PMID 21107429]; NAB2 (BioGRID) [PMID 19840948]; NOP9 (IntAct) [PMID 14690591]; SEC63 (IntAct) [PMID 19536198]; SUB1 (BioGRID) [PMID 28369605]; TAF5 (IntAct) [PMID 11283351].